Organism: Dictyostelium discoideum
Source: Gene Ontology annotations
Aspect: molecular function
Evidence codes: IBA biological aspect of ancestor; ISS sequence or structural similarity

Genes annotated directly (2):
- jcdG (cupin region-containing protein): enables, ISS
- rbbB (ARID/BRIGHT DNA binding domain-containing protein): enables, IBA

GO term: histone H3K4me/H3K4me2/H3K4me3 demethylase activity
Catalysis of the removal of a methyl group from a tri, a di or a monomethyl-lysine residue at position 4 of the histone H3 protein. This is a dioxygenase reaction that is dependent on Fe(II) and 2-oxoglutarate.
Identifier: GO:0034647
Synonyms: histone demethylase activity (H3-K4-me3 specific); histone demethylase activity (H3-trimethyl-K4 specific); histone H3-tri/di/monomethyl-lysine-4 demethylase activity
Parent terms: is a 2-oxoglutarate-dependent dioxygenase activity; is a histone H3K4 demethylase activity
